Endothelial plasminogen activator inhibitor (SERPINE1)
Therapeutic Target Database, clinical trial target

Gene: SERPINE1
Synonyms: Serpin E1; Plasminogen activator inhibitor type 1; Plasminogen activator inhibitor 1; PLANH1; PAI1; PAI-1
Class: Serpin protein
Function: Inhibits TMPRSS7. Is a primary inhibitor of tissue-type plasminogen activator (PLAT) and urokinase-type plasminogen activator (PLAU). As PLAT inhibitor, it is required for fibrinolysis down-regulation and is responsible for the controlled degradation of blood clots. As PLAU inhibitor, it is involved in the regulation of cell adhesion and spreading. Acts as a regulator of cell migration, independently of its role as protease inhibitor. It is required for stimulation of keratinocyte migration during cutaneous injury repair. It is involved in cellular and replicative senescence. Plays a role in alveolar type 2 cells senescence in the lung. Is involved in the regulation of cementogenic differentiation of periodontal ligament stem cells, and regulates odontoblast differentiation and dentin formation during odontogenesis. Serine protease inhibitor.

Drugs by highest clinical status
Phase 2: THR-18 (activator)
Phase 1: DIAPLASININ (inhibitor)
Terminated: XR-5118 (inhibitor)
Investigative: AR-HO29953XX (inhibitor); Sideroxylonal C (inhibitor); SIDEROXYLONAL B (inhibitor); SIDEROXYLONAL A (inhibitor)
